Organism: Saccharomyces cerevisiae S288C
Source: Gene Ontology annotations
Aspect: cellular component
Evidence codes: IBA biological aspect of ancestor; IDA direct assay

Genes annotated directly (5):
- NTO1 (Nto1p): part of, IDA PMID:25104842; IBA
- SAS3: part of, IDA PMID:25104842
- EAF6 (Eaf6p): part of, IDA PMID:25104842
- TAF14 (TATA-binding protein-associated factor TAF14): part of, IDA PMID:25104842
- PDP3 (Pdp3p): part of, IDA PMID:25104842

GO term: NuA3b histone acetyltransferase complex
A NuA3 complex that catalyzes the acetylation of Histone H3. In S. cerevisiae, this complex consists of Eaf6p, Nto1p, Sas3p, Taf14p, Pdp3 and associates with H3K4me3 via Pdp3p.
Identifier: GO:1990468
Parent terms: is a NuA3 histone acetyltransferase complex
